goiter
Danio rerio, Alliance of Genome Resources disease annotations

A thyroid gland disease that involves an abnormal enlargement of the thyroid gland.

Identifier: DOID:12176
Synonyms: goiters; goitre
Parent terms: is a thyroid gland disease
Child terms with annotated genes: Graves' disease (74); nodular goiter (5)
Evidence codes: IEA electronic annotation

Associated genes (3):
- tek (TEK tyrosine kinase, endothelial): marker via orthology, IEA based on Tek (Rno)
- tg (thyroglobulin): implicated via orthology, IEA based on TG (Hsa)
- slc26a4 (solute carrier family 26 member 4): implicated via orthology, IEA based on SLC26A4 (Hsa)

Further genes annotated to more specific terms (77):
- cd28 (CD28 molecule)
- adrb2b (adrenoceptor beta 2, surface b)
- esr2a (estrogen receptor 2a)
- il6r (interleukin 6 receptor)
- gc (GC vitamin D binding protein)
- c4b (complement C4B (Chido/Rodgers blood group))
- igf1rb (insulin like growth factor 1b receptor)
- foxi3b (forkhead box I3b)
- pparg (peroxisome proliferator-activated receptor gamma)
- mhc2dga (major histocompatibility complex class II DGA gene)
- fkbp1b (FKBP prolyl isomerase 1B)
- mhc1uma (major histocompatibility complex class I UMA)
- dnmt1 (DNA methyltransferase 1)
- vdra (vitamin D receptor a)
- foxi3a (forkhead box I3a)
- tp53 (tumor protein p53)
- mhc2dgb (major histocompatibility complex class II DGB gene)
- serpine1 (serpin peptidase inhibitor, clade E (nexin, plasminogen activator inhibitor type 1), member 1)
- mhc1zja (major histocompatibility complex class I ZJA)
- cat (catalase)
- adipoqa (adiponectin, C1Q and collagen domain containing, a)
- il1fma (interleukin-1 family member A)
- mhc2daa (major histocompatibility complex class II DAA gene)
- gstp1.2 (glutathione S-transferase pi 1.2)
- ccl38.1 (chemokine (C-C motif) ligand 38, duplicate 1)
- ptpn22 (protein tyrosine phosphatase non-receptor type 22)
- tshr (thyroid stimulating hormone receptor)
- mhc1zca (major histocompatibility complex class I ZCA)
- kif1ab (kinesin family member 1Ab)
- mhc1zea (major histocompatibility complex class I ZEA)
- slc25a16 (solute carrier family 25 member 16)
- tnfa (tumor necrosis factor a (TNF superfamily, member 2))
- il23r (interleukin 23 receptor)
- mhc2dbb (major histocompatibility complex class II DBB gene)
- slc25a42 (solute carrier family 25 member 42)
- cahz (carbonic anhydrase)
- igf1ra (insulin like growth factor 1a receptor)
- ifng1r (interferon gamma related)
- kif1aa (kinesin family member 1Aa)
- mthfr (methylenetetrahydrofolate reductase (NAD(P)H))
- il10 (interleukin 10)
- gstp1.1 (glutathione S-transferase pi 1.1)
- zgc:123107 (zgc:123107)
- il13 (interleukin 13)
- si:busm1-194e12.8 (si:busm1-194e12.8)
- adipoqb (adiponectin, C1Q and collagen domain containing, b)
- ccl38.6 (chemokine (C-C motif) ligand 38, duplicate 6)
- ogg1 (8-oxoguanine DNA glycosylase)
- cd40lg (CD40 ligand)
- esr2b (estrogen receptor 2b)
- adrb2a (adrenoceptor beta 2, surface a)
- cyp1a (cytochrome P450, family 1, subfamily A)
- il17a/f3 (interleukin 17a/f3)
- foxi1 (forkhead box i1)
- il17a/f1 (interleukin 17a/f1)
- vegfab (vascular endothelial growth factor Ab)
- dicer1 (dicer 1, ribonuclease III)
- mhc1zba (major histocompatibility complex class I ZBA)
- il1b (interleukin 1, beta)
- vegfaa (vascular endothelial growth factor Aa)
- cd40 (CD40 molecule, TNF receptor superfamily member 5)
- fas (Fas cell surface death receptor)
- itgb3a (integrin subunit beta 3a)
- mhc2dcb (major histocompatibility complex class II DCB gene)
- igf1 (insulin like growth factor 1)
- vdrb (vitamin D receptor b)
- mhc2dab (major histocompatibility complex class II DAB gene)
- mhc2d8.45b1 (major histocompatibility complex class II d8.45b1)
- tnfb (tumor necrosis factor b (TNF superfamily, member 2))
- il6 (interleukin 6 (interferon, beta 2))
- ifng1 (interferon gamma 1)
- icam3 (intercellular adhesion molecule 3)
- mhc1zda (major histocompatibility complex class I ZDA)
- lta (lymphotoxin alpha (TNF superfamily, member 1))
- itgb3b (integrin subunit beta 3b)
- mhc1zfa (major histocompatibility complex class I ZFA)
- mhc1uba (major histocompatibility complex class I UBA)
